# PMC6292939-41598 2018 36168 MOESM8 ESM.xlsx-Gene Candidates For BN-MECP2 MECP2

Organism: Homo sapiens
Source: Enrichr library Rummagene transcription factors
Set type: gene sets mined from supplementary tables of open-access papers
Resource: https://rummagene.com/

Genes (67):
SMYD5 CAB39L CDK8 DNASE1 GPALPP1 TCEA2 SERINC3 BCAM TOP1MT SRCIN1 SEMA6C CDC16 IRF2BP2 SUPT20H LAMP1 TMTC4 SCT NKD2 LTBP3 CDK18 SERPINE2 SHISA4 BEX2 ZDHHC9 FARP1
RPIA N4BP2L2 BEX1 PCIF1 TUFT1 BMERB1 ATP11A UXS1 EFHD1 TSPAN18 GTF2F2 TNNC2 COL9A3 ZNF251 LRCH1 PTK2 EEPD1 GTF2IRD1 ARL8A SNTB1 WIF1 SPACDR MUC20 CUX1 EPB41L1
HDAC5 SPRYD7 SLC41A3 VEGFA USPL1 SLC35H1 PTK7 HOXA3 STK24 CYTH3 LMO7 ARHGEF7 TDRKH GBGT1 RTKN DNAJB6 GNG4

Study: PMC6292939
